Organism: Xenopus laevis
Source: Alliance of Genome Resources disease annotations
Evidence codes: IEA electronic annotation

Associated genes (2):
- hnrnpu.L (heterogeneous nuclear ribonucleoprotein U (scaffold attachment factor A) L homeolog): implicated via orthology, IEA based on HNRNPU (Hsa)
- hnrnpu.S (heterogeneous nuclear ribonucleoprotein U (scaffold attachment factor A) S homeolog): implicated via orthology, IEA based on HNRNPU (Hsa)

Disease: developmental and epileptic encephalopathy 54
A developmental and epileptic encephalopathy characterized by delayed psychomotor development, early-onset refractory seizures, and severe intellectual disability that has material basis in heterozygous mutation in the HNRNPU gene on chromosome 1q44.
Identifier: DOID:0080418
Synonyms: DEE54; early infantile epileptic encephalopathy 54; EIEE54
Parent terms: is a early infantile epileptic encephalopathy; is a autosomal dominant disease; is a developmental and epileptic encephalopathy
